Organism: Schizosaccharomyces pombe
Source: PomBase single-locus phenotype annotations

Genes whose perturbation gives this phenotype (14):
- snf59 (SWI/SNF complex subunit Snf59): snf59-CDx2 (fusion_or_chimera, Not assayed or wild type, Chromatin immunoprecipitation experiment) PMID:39096900
- snf5 (SWI/SNF complex subunit Snf5): snf5-CDx2 (fusion_or_chimera, Not assayed or wild type, Chromatin immunoprecipitation experiment) PMID:39096900
- swi6 (heterochromatin (HP1) family chromodomain protein Swi6): swi6+ (wild_type, Overexpression, Chromatin immunoprecipitation experiment) PMID:11387218
- mot2 (CCR4-Not complex subunit Mot2): mot2delta (deletion, Chromatin immunoprecipitation experiment) PMID:37279920
- chp1 (heterochromatin (HP1) family chromodomain protein Chp1): chp1delta (deletion, Chromatin immunoprecipitation experiment) PMID:15537537
- lsd1 (histone demethylase SWIRM1): lsd1delta (deletion, Chromatin immunoprecipitation experiment) PMID:17434129
- chp2 (heterochromatin (HP1) family chromodomain protein Chp2): chp2delta (deletion, Chromatin immunoprecipitation experiment) PMID:15537537
- clr4 (histone lysine H3-K9 methyltransferase (Suv39) Clr4): clr4delta (deletion, Chromatin immunoprecipitation experiment) PMID:31269446; clr4delta (deletion, Chromatin immunoprecipitation experiment) PMID:39747188
- caf1 (CCR4-NOT core DEDD family RNase subunit Caf1): caf1delta (deletion, Chromatin immunoprecipitation experiment) PMID:37279920
- clr3 (class 2 histone deacetylase Clr3): clr3delta (deletion, Chromatin immunoprecipitation experiment) PMID:39096900
- cul4 (CLRC complex subunit, cullin 4): cul4-1 (fusion_or_chimera, Not assayed or wild type, Chromatin immunoprecipitation experiment) PMID:18345014
- hht3 (histone H3 h3.3): hht3-K9M (amino_acid_mutation, Not assayed or wild type, Chromatin immunoprecipitation experiment) PMID:27648579
- mst2 (histone acetyltransferase Mst2): mst2-CDx2 (fusion_or_chimera, Not assayed or wild type, Chromatin immunoprecipitation experiment) PMID:39096900
- hht1 (histone H3 h3.1): hht1-K14R (amino_acid_mutation, Not assayed or wild type, Chromatin immunoprecipitation experiment) PMID:31468675; hht1-K14A (amino_acid_mutation, Not assayed or wild type, Chromatin immunoprecipitation experiment) PMID:31468675; hht1-K9A (amino_acid_mutation, Not assayed or wild type, Chromatin immunoprecipitation experiment) PMID:31468675

Phenotype: increased protein localization to heterochromatin at silent mating-type cassette
A cell phenotype observed in the vegetative growth phase of the life cycle in which the localization of a protein to heterochromatin at the silenced mating-type cassettes is increased.
Identifier: FYPO:0004377
Synonyms: increased protein localisation to heterochromatin at silent mating-type cassette; increased protein localization to heterochromatin at mating-type region; increased protein localization to heterochromatin at mating-type region during vegetative growth; increased protein localization to heterochromatin at silent mating-type cassette during vegetative growth; increased protein localization to mating-type region heterochromatin; increased protein localization to silent mating type heterochromatin
Parent terms: is a abnormal protein localization to heterochromatin during vegetative growth
